# DG(16:0/0:0/14:1n5)

Organism: Homo sapiens
Source: Harmonizome dataset HMDB Metabolites of Enzymes
Set type: metabolite
Association: protein-metabolite associations by manual literature curation
Measurement: association by literature curation

Genes (108):
PLCB2, PRKD2, LIPG, PLPP2, DGKA, GMIP, RASGRP4, RAF1, PNLIPRP2, LIPE, PNPLA4, DGAT1, RASGRP1, PNLIP, LIPF, SGMS1, SLC27A1, DAGLB, DGAT2, DGKI, PLCG2, SGMS2, PITPNM1, PLCG1, DGKD,
ARHGAP29, ROCK2, PRKCE, BRAF, LIPC, PRKCQ, PRKCG, AWAT2, RAPGEF2, LPL, AWAT1, GAL3ST1, DAGLA, TNS2, PRKCZ, PRKCD, RASSF1, PNLIPRP3, PLEKHM3, MOGAT1, DGAT2L6, PLCH2, PLCE1, RASGRP2, VAV3,
PLCD4, ROCK1, PRKCH, PLCD3, UNC13A, DGKB, PLEKHM1, ARHGAP45, DGKH, PLCZ1, PNPLA2, CEL, ARAF, VAV2, PLPP1, PLCH1, PRKCB, TRPC6, UNC13C, PNLIPRP1, PRKD3, PLCB3, PLCB1, KSR2, TRPC3,
AKAP13, AGK, MOGAT3, DGKE, ARHGEF2, ARHGEF28, PGS1, CDIPT, KSR1, CHPT1, TRPC7, PRKCA, CDS2, CDC42BPG, CDS1, PCYT1A, DGKK, PLCD1, MOGAT2, DGKG, PRKCI, STAC3, UNC13B, CDC42BPB, PRKD1,
PLCB4, PNPLA3, PLPP3, DEF8, MYO9B, CDC42BPA, DGKQ, CIT

Link: http://www.hmdb.ca/metabolites/HMDB56014
